Organism: Homo sapiens
Source: Gene Ontology annotations
Aspect: molecular function
Evidence codes: IBA biological aspect of ancestor; IDA direct assay; IEA electronic annotation; ISS sequence or structural similarity

Genes annotated directly (2):
- PPIP5K1 (diphosphoinositol pentakisphosphate kinase 1): enables, IDA PMID:17412958; IBA; IEA
- PPIP5K2 (diphosphoinositol pentakisphosphate kinase 2): enables, IDA PMID:17690096; ISS; IBA; IEA

GO term: 5-diphosphoinositol pentakisphosphate 1-kinase activity
Catalysis of the reaction: ATP + 1D-myo-inositol 5-diphosphate pentakisphosphate = ADP + 1D-myo-inositol bisdiphosphate tetrakisphosphate.
Identifier: GO:0033857
Parent terms: is a diphosphoinositol pentakisphosphate kinase activity
